medium-chain fatty acid metabolic process
Sus scrofa, Gene Ontology annotations

The chemical reactions and pathways involving a medium-chain fatty acid. A medium-chain fatty acid has an aliphatic tail containing 6 to 12 carbons.

Identifier: GO:0051791
Synonyms: medium chain fatty acid metabolic process; medium chain fatty acid metabolism; medium-chain fatty acid metabolism
Parent terms: is a fatty acid metabolic process
Child terms with annotated genes: medium-chain fatty acid biosynthetic process (4); medium-chain fatty acid catabolic process (5)
Aspect: biological process
Evidence codes: IEA electronic annotation

Genes annotated directly: involved in, IEA (4):
ACAD9 ACADM CES1 CROT

Further genes annotated to more specific terms (5):
ABHD3 ABHD1 OXSM GLYATL2 ABHD2
